RFX3 (regulatory factor X3)
Homo sapiens, TFLink, small-scale evidence

Targets (3):
- IL5RA (interleukin 5 receptor subunit alpha): inferred by curator [TRRUST]; PMID 10330134, 10706293, 29087512
- MAP1A (microtubule associated protein 1A): chromatin immunoprecipitation assay, inferred by curator [GTRD, TRRUST]; PMID 12411430, 29087512, 27924024
- FGF1 (fibroblast growth factor 1): chromatin immunoprecipitation assay, inferred by curator [GTRD, TRRUST]; PMID 22415835, 29087512, 27924024
